Relations of Saccharomyces cerevisiae UTP6 in curated interaction databases, through Pathway Commons

UTP6 interacts with ART5 (IntAct) [PMID 17559233]; ATG13 (IntAct) [PMID 17559233]; BMS1 (IntAct/BioGRID) [PMID 16429126, 21724601, 29054886]; CCR4 (BioGRID) [PMID 29158339]; CDC25 (IntAct) [PMID 17559233]; CDH1 (IntAct) [PMID 17559233]; EMG1 (IntAct/BioGRID) [PMID 12150911, 16429126]; ESF1 (IntAct) [PMID 16429126, 29054886]; GBP2 (IntAct) [PMID 16429126]; HLR1 (IntAct) [PMID 17559233]; IMP3 (IntAct/BioGRID) [PMID 12150911, 16429126]; IMP4 (IntAct) [PMID 16429126]; KRI1 (IntAct) [PMID 16429126]; KRR1 (IntAct/BioGRID) [PMID 11805826, 12150911, 16429126, 29054886]; LRE1 (IntAct) [PMID 17559233]; LSP1 (IntAct) [PMID 17559233]; LTV1 (IntAct) [PMID 16429126]; MAF1 (IntAct) [PMID 17559233]; MCM10 (IntAct) [PMID 17559233]; MHP1 (IntAct) [PMID 17559233]; MKS1 (IntAct) [PMID 17559233]; MRX5 (IntAct) [PMID 16554755]; NOB1 (IntAct) [PMID 16429126]; NOC4 (IntAct/BioGRID) [PMID 12150911, 16429126, 22431976, 28244370, 29054886, 29361028]; NOP14 (IntAct) [PMID 16429126, 29054886].
UTP6 interacts with NOP56 (IntAct) [PMID 16429126]; NOP58 (IntAct/BioGRID) [PMID 12068309, 12150911, 16429126, 21558325]; NOP9 (BioGRID) [PMID 17956976]; NPR1 (IntAct) [PMID 17559233]; PEF1 (IntAct) [PMID 17559233]; PEX5 (BioGRID) [PMID 24823796]; PNO1 (IntAct) [PMID 16429126]; PTK1 (IntAct) [PMID 17559233]; PTK2 (IntAct) [PMID 17559233]; PWP2 (IntAct/BioGRID) [PMID 11805826, 11805837, 12150911, 15231838, 16429126, 16554755 and 2 more]; RAI1 (IntAct) [PMID 17559233]; RBL2 (IntAct) [PMID 17559233]; RCL1 (IntAct) [PMID 16429126]; RCN2 (IntAct) [PMID 17559233]; ROD1 (IntAct) [PMID 17559233]; RPF2 (IntAct/BioGRID) [PMID 21926967, 23788678]; RPL10 (IntAct) [PMID 12150911]; RPL27A (IntAct) [PMID 16429126]; RPL30 (IntAct) [PMID 16429126]; RPL36A (IntAct) [PMID 16429126]; RPS13 (IntAct) [PMID 16429126]; RPS17A (IntAct) [PMID 16429126]; RPS17B (IntAct) [PMID 16429126]; RPS20 (IntAct) [PMID 16429126]; RPS3 (IntAct) [PMID 16429126, 17559233].
UTP6 interacts with RPS5 (IntAct) [PMID 16429126]; RRP12 (IntAct) [PMID 16429126]; RRP36 (IntAct) [PMID 29054886]; RRP9 (IntAct/BioGRID) [PMID 12150911, 16429126]; SAP1 (IntAct) [PMID 17559233]; SLX4 (IntAct) [PMID 17559233]; SND1 (IntAct) [PMID 17559233]; SNT1 (IntAct) [PMID 17559233]; SSA1 (IntAct) [PMID 16429126, 17559233, 19536198]; SSA2 (IntAct) [PMID 17559233]; SYT1 (IntAct) [PMID 17559233]; TIF1 (IntAct) [PMID 16429126]; TSR1 (IntAct) [PMID 16429126]; UTP15 (IntAct/BioGRID) [PMID 12150911, 16429126]; UTP18 (IntAct/BioGRID) [PMID 11805826, 11805837, 12150911, 14759368, 16429126, 16554755 and 4 more]; UTP20 (IntAct/BioGRID) [PMID 12150911, 16429126]; UTP4 (IntAct/BioGRID) [PMID 12150911, 16429126, 22431976]; XBP1 (IntAct) [PMID 17559233].
UTP6 is in a complex with PWP2 (IntAct) [PMID 14681455, 27354316, 27980088]; UTP18 (IntAct) [PMID 14681455, 27354316, 27980088].